# Tetradecanoyl-CoA

Organism: Homo sapiens
Source: Harmonizome dataset HMDB Metabolites of Enzymes
Set type: metabolite
Association: protein-metabolite associations by manual literature curation
Measurement: association by literature curation

Genes (11):
- HADHB (hydroxyacyl-CoA dehydrogenase trifunctional multienzyme complex subunit beta)
- ACADM (acyl-CoA dehydrogenase medium chain)
- ACADL (acyl-CoA dehydrogenase long chain)
- ACAA1 (acetyl-CoA acyltransferase 1)
- ACAA2 (acetyl-CoA acyltransferase 2)
- NMT2 (N-myristoyltransferase 2)
- PECR (peroxisomal trans-2-enoyl-CoA reductase)
- MECR (mitochondrial trans-2-enoyl-CoA reductase)
- NMT1 (N-myristoyltransferase 1)
- ACOX1 (acyl-CoA oxidase 1)
- ACOX3 (acyl-CoA oxidase 3, pristanoyl)

Link: http://www.hmdb.ca/metabolites/HMDB01521
